# disorganized cornea epithelium

Organism: Mus musculus
Source: Mouse Genome Informatics, Mammalian Phenotype annotations of single-gene genotypes

derangement of the pattern of the smooth stratified squamous epithelium that covers the outer surface of the cornea

Genes whose perturbation gives this phenotype (5):
- Arsb (arylsulfatase B): Arsb<tm1Cptr>/Arsb<tm1Cptr> PMID:12904606
- Chuk (conserved helix-loop-helix ubiquitous kinase): Chuk<tm1Mka>/Chuk<tm1Mka> PMID:11053261
- Gsdma3 (gasdermin A3): Gsdma3<Rim3>/Gsdma3<Rim3> PMID:9434940
- Krt12 (keratin 12): Krt12<tm1.1(KRT12*L132P)Arte>/Krt12<tm1.1(KRT12*L132P)Arte> PMID:26758872
- Pltp (phospholipid transfer protein): Pltp<tm1Jia>/Pltp<tm1Jia> PMID:21514421

Identifier: MP:0020859
Synonyms: disorganised corneal epithelium; disorganized corneal epithelium
Parent terms: is a abnormal cornea epithelium morphology
